chemoattraction of serotonergic neuron axon
Bos taurus, Gene Ontology annotations

The process in which a serotonergic neuron growth cone is directed to a specific target site in response to an attractive chemical signal.

Identifier: GO:0036517
Synonyms: chemoattraction of 5-HT axon; chemoattraction of serotonergic axon
Parent terms: is a chemoattraction of axon; part of serotonergic neuron axon guidance
Aspect: biological process
Evidence codes: IEA electronic annotation

Genes annotated directly (1):
- WNT5A (Wnt family member 5A): involved in, IEA
